COMPARTMENTS Text-mining Protein Localization Evidence Scores
Organism: Homo sapiens
Source: Harmonizome
gene-cellular compartment co-occurrence scores from text-mining biomedical abstracts

CD70, CD27, CD40LG, FOXP3 (noxa-bcl-2 complex; A heterodimeric protein complex consisting of NOXA and BCL-2, members of the Bcl-2 family of anti- and proapoptotic regulators. (Gene Ontology, GO_0097147))
H2AC20, H2AC18, H2AC19 (generative cell nucleus; The nucleus of the generative cell, a cell contained within the pollen grain that will divide to produce two haploid sperm cells. (Gene Ontology, GO_0048555))
APEH, CLEC3A, CLEC2B, CLEC10A, TAT (tat protein transport complex; A complex of three proteins integral to the cytoplasmic membrane of bacteria and membranes of organelles derived from bacteria (chloroplasts and mitochondria) involved in membrane transport of folded proteins. (Gene Ontology, GO_0033281))
TNS1, PXN, VCL, FN1 (alphav-beta3 integrin-egfr complex; A protein complex that consists of an alphaV-beta3 integrin complex bound to epidermal growth factor receptor. (Gene Ontology, GO_0071125))
GSPT2, PDYN (translation release factor complex; A heterodimeric complex involved in the release of a nascent polypeptide chain from a ribosome. (Gene Ontology, GO_0018444))
DNAH8 (viral portal complex; A multimeric ring of proteins through which the DNA enters and exits the viral capsid. (Gene Ontology, GO_0046798))
MPLKIP, ITGAD (virus tail, minor subunit; The part of the viral tail that comprises the least common subunit type. (Gene Ontology, GO_0098020))
CTPS1, CTPS2 (cytoophidium; A subcellular filamentary structure where CTP synthase is compartmentalized in a range of organisms including bacteria, yeast, fruit fly, rat and human. (Gene Ontology, GO_0097268))
PRC1, PLK1 (mitotic spindle midzone; The area in the center of the anaphase spindle consisting of microtubules, microtubule bundling factors and kinesin motors where the spindle microtubules from opposite poles overlap in an antiparallel manner. (Gene Ontology, GO_1990023))
SUB1 (exoneme; A dense granule-like organelle of the apical complex of merozoites, released into the parasitophorous vacuole, mediating protease-dependent rupture and parasite exit from the infected erythrocyte. (Gene Ontology, GO_0044311))
SMUG1 (enterobactin synthetase complex; A multienzyme complex usually composed of four proteins, EntB, EntD, EntE and EntF. Plays a role in the enterobactin biosynthesis pathway. (Gene Ontology, GO_0009366))
RNASEH2A (ssrna viral genome; A viral genome composed of single stranded RNA of either positive or negative sense. (Gene Ontology, GO_0019024))
REN, INS (amorphous vesicle; A cytoplasmic membrane-bounded vesicle first described in dendrites, categorized by smooth membranes, electron-lucent interiors and irregular shapes. Sometimes occurs in clumps. Amorphous vesicles have been found to contain material taken up from the extracellular space, therefore suggesting that they may be part of the endosomal pathway. (Gene Ontology, GO_1990006))
PIWIL1, SNRNP200, DDX19B (yb body; A cytoplasmic part that appears as an electron-dense sphere of around 1.5 micron diameter containing Yb protein found in somatic cells of ovary and testis. There are one to two Yb bodies per cell. (Gene Ontology, GO_0070725))
TGFB3, EPB41, TGFB1, FN1 (integrin alphav-beta8 complex; An integrin complex that comprises one alphav subunit and one beta8 subunit. (Gene Ontology, GO_0034686))
ITGA2 (integrin alpha10-beta1 complex; An integrin complex that comprises one alpha10 subunit and one beta1 subunit. (Gene Ontology, GO_0034680))
ACHE (esterosome; A vesicle filled with crystalline protein that shows sequence similarities with various esterases. (Gene Ontology, GO_0033117))
SLC16A7, SLC16A4, SLC16A3 (photoreceptor inner segment membrane; The membrane surrounding the outer segment of a vertebrate photoreceptor. The photoreceptor inner segment contains mitochondria, ribosomes and membranes where opsin molecules are assembled and passed to be part of the outer segment discs. (Gene Ontology, GO_0060342))
CP (high-affinity iron permease complex; A protein complex composed of a multicopper ferroxidase that oxidizes Fe(II) to Fe(III), and a ferric iron permease that transports the produced Fe(III) into the cell. In high-affinity transport the transporter is able to bind the solute even if it is only present at very low concentrations. (Gene Ontology, GO_0033573))
LAMP5, LAMP3, LAMP2, LAMP1, CD68 (lysosomal glycocalyx; The polysaccharide-based coating on the inner side of a lysosomal membrane that protects it from digestion by lysosomal enzymes. (Gene Ontology, GO_0090123))
IGFBP2, IGFBP1, IGFBP3, IGF1 (insulin-like growth factor binary complex; A complex of two proteins, which in animals is 50kDa and consists of the insulin-like growth factor (IGF) and one of the insulin-like growth factor binding protein-1 (IGFBP-1), -2 (IGFBP-2), -4 (IGFBP-4) and -6 (IGFBP-6). The complex plays a role in growth and development. (Gene Ontology, GO_0042568))
NAPA (secretory granule lumen; The volume enclosed by the membrane of a secretory granule. (Gene Ontology, GO_0034774))
ATP6AP1, CA2, SCARB2, CD36, SCARB1 (dendrite membrane; The portion of the plasma membrane surrounding a dendrite. (Gene Ontology, GO_0032590))
ATP7B, ATP7A, VPS4A, TSG101, NPC1 (late endosome lumen; The volume enclosed by the membrane of a late endosome. (Gene Ontology, GO_0031906))
ELP4, ELP2, ELP3 (elongator holoenzyme complex; A heterohexameric protein complex that is involved in modification of wobble nucleosides in tRNA, and exerts direct effects on transcriptional elongation and exocytosis. The complex can associate physically with hyperphosphorylated RNA polymerase II; it contains two discrete heterotrimeric subcomplexes. (Gene Ontology, GO_0033588))
OGT, FOXO1 (protein n-acetylglucosaminyltransferase complex; Heterotrimeric enzyme complex, which in humans is composed of two large subunits of the same size, and one smaller subunit. Functions in the addition of nucleotide-activated sugars onto the polypeptide. (Gene Ontology, GO_0017122))
PEX16 (extrinsic component of organelle membrane; The component of an organelle membrane consisting of gene products and protein complexes that are loosely bound to one of its surfaces, but not integrated into the hydrophobic region. (Gene Ontology, GO_0031312))
IQUB (primary endosperm nucleus; Nucleus resulting from the fusion of the male gamete and two polar nuclei in the central cell of the embryo sac. (Gene Ontology, GO_0048353))
SMC2, DNAH8 (condensin core heterodimer; The core heterodimer of a condensin complex, a multisubunit protein complex that plays a central role in chromosome condensation. (Gene Ontology, GO_0000797))
H3-7, H3-3B, H3-3A (nuclear condensin complex; A multisubunit protein complex that plays a central role in the condensation of chromosomes that remain in the nucleus. (Gene Ontology, GO_0000799))
